Organism: Mus musculus
Source: Gene Ontology annotations
Aspect: biological process
Evidence codes: IEA electronic annotation

Genes annotated directly (1):
- P2ry1 (purinergic receptor P2Y, G-protein coupled 1): involved in, IEA

Further genes annotated to more specific terms (20):
P2rx4, Adora2b, Camk2d, Pik3ca, Gucy1a1, Rgs2, Pde5a, Irag1, Kbtbd13, Sod1, Atp2a1, Ins2, Ins1, Atp1b1, Kcnma1, Gsn, Atp2a2, Kcnj2, Prkg1, Slc8a1

GO term: relaxation of muscle
A process in which the extent of muscle contraction is reduced. Muscle relaxation can involve a number of processes including the removal of calcium from the cytoplasm to the sarcoplasmic reticulum lumen through the action of Ca2+ ATPases. In some muscles, calcium-independent pathways also play a role in muscle relaxation by decreasing the phosphorylation state of myosin light chain.
Identifier: GO:0090075
Parent terms: is a muscle system process
Child terms with annotated genes: relaxation of smooth muscle (10); relaxation of cardiac muscle (9); relaxation of skeletal muscle (3)
